# positive regulation of defense response

Organism: Sus scrofa
Source: Gene Ontology annotations
Aspect: biological process
Evidence codes: IEA electronic annotation

Any process that activates or increases the frequency, rate or extent of a defense response.

Genes annotated directly (1):
- NFKBIZ (NFKB inhibitor zeta): involved in, IEA

Further genes annotated to more specific terms (268):
A0A286ZSP8, A0A287BRG1, ACOD1, ADCY7, AGT, AKIRIN2, ALPK1, AP1G1, AP3B1, APP, BECN1, BRCC3, BTK, CADM1, CAMK2N1, CASP1, CASP3, CASP6, CASR, CCDC134, CCDC92, CCL3L1, CCN4, CCR1, CCR2,
CD226, CD24, CD274, CD47, CD81, CEBPA, CFP, CGAS, CHADL, CHUK, CLEC7A, CLNK, CLPB, CPT1A, CYBA, DDX3X, DDX41, DDX60, DHX33, DHX35, DHX58, DUOX1, EMILIN1, EMILIN2, EREG,
ETS1, F1SV36, F1SV37, F2RL1, GBP1, GBP5, GPR4, GRP, GSDMD, HAVCR2, HERC5, HEXIM1, HMGB1, HMGB2, HSP90AA1, HSPD1, HYAL2, IFI35, IFIH1, IFNG, IKBKE, IL12A, IL12B, IL13, IL17F,
IL17RA, IL18, IL21, IL33, IL33R, IL6, INAVA, IPO5, IRAK1, IRAK2, IRAK4, IRF3, IRF5, IRF7, KAT2A, KCNK6, KLRD1, KLRK1, LACC1, LAMP1, LATS1, LATS2, LBP, LIMK2, LOC100519314,
LOC100523789, LOC102164641, LOC106507518, LPL, LRCH4, LRRC19, LRSAM1, LY96, MAPK13, MAPK3, MAPKAPK2, MAPKAPK3, MARCHF5, MARK4, MAVS, MBL2, MDK, MEF2C, MFHAS1, MIF, MIR92A-1, MMP12, MMP8, MNDA, MSR1,
MUL1, MYD88, NAGK, NCR3, NEK7, NFKBIA, NINJ1, NLRC5, NLRP6, NMI, NONO, NR1H3, NR1H4, NUPR1, OAS1, OPTN, OR6A2, OSM, OTULIN, P2RX7, PARP9, PDE2A, PHB1, PIK3AP1, PIK3C3,
PIKFYVE, PJA2, PLA2G3, PLCG2, PLSCR1, POLR3B, POLR3C, POLR3D, POLR3F, PPP2CA, PRKCE, PRKDC, PSPC1, PTGS2, PTPN22, PUM1, PUM2, PYCARD, RAB11FIP2, RALB, RASGRP1, RASGRP4, RBM14, RELA, RIGI,
RIOK3, RIPK1, RIPK2, RNF135, RNF31, RNF34, RNF39, RPS6KA3, RSAD2, RTN4, S100A14, S100A8, SCIMP, SERPINE1, SETD4, SFPQ, SIN3A, SLAMF6, SLC15A3, SLC15A4, SNCA, SNX4, STAP1, STAT5A, STAT5B,
STING1, SYK, TAFA3, TASL, TBK1, TGFB1, TICAM1, TICAM2, TIFA, TIFAB, TIRAP, TLR1, TLR10, TLR2, TLR3, TLR4, TLR5, TLR6, TLR7, TLR8, TLR9, TNF, TNFRSF11A, TNFRSF1A, TNFSF11,
TNIP2, TNIP3, TOMM70, TRADD, TRAF1, TRAF2, TRAF3IP3, TRAF6, TREM2, TRIM10, TRIM15, TRIM25, TRIM3, TRIM41, TRIM56, TRIM6, TRIM62, TRIM69, TTBK1, TTC1, TXK, TYROBP, UBE2K, UNC93B1, USP15,
USP27X, USP50, VAMP7, VAMP8, WDFY1, WNT5A, XIAP, XRCC5, XRCC6, ZBP1, ZC3HAV1, ZCCHC3, ZDHHC1, ZDHHC3, ZDHHC5, ZDHHC9, ZNFX1, ZP3

Identifier: GO:0031349
Synonyms: up regulation of defense response; up-regulation of defense response; upregulation of defense response
Parent terms: is a regulation of defense response; is a positive regulation of response to stimulus
Regulates: positively regulates defense response
Child terms with annotated genes: positive regulation of antimicrobial humoral response (2); positive regulation of innate immune response (196); positive regulation of inflammatory response (81); positive regulation of defense response to bacterium (5); positive regulation of xenophagy (4); positive regulation of behavioral fear response (2)
